Organism: Homo sapiens
Source: ChEA3 tissue library, pancreas
Content: genes co-expressed with the factor in samples of this tissue

Co-expressed genes (300):
PDGFRB, VSTM4, TGFB3, FMOD, EDNRA, FHL5, COL15A1, PCDH12, PALM2AKAP2, SUSD6, CYGB, MYO1D, ACVRL1, CDH5, SPRYD3, ESM1, HSD11B1, ADGRF5, THBS4, ENG, P4HA3, ADAMTS12, PECAM1, CPA3, RASL12,
COL5A3, FLT1, BCL2L2, COL6A3, CYB561D1, UNC5B, CD93, ACVR1, PLVAP, PRRX1, HTRA3, CTDSP2, GCG, DLL4, CASR, RHOJ, PTPRM, NPTXR, KDR, RP11-95M15.2, CERK, CBX7, GNG12, CD59, PCDHGA2,
IL1R1, PDE1A, AL049829.1, TPRG1L, SHISAL1, SLC30A8, AMIGO1, C6orf89, NIPAL2, ADGRL4, PPP3CB, GLIS3, EPHX1, CALCRL, SLC6A17, RP11-554D14.4, TGOLN2, ADORA2BP1, TIE1, AHCYL1, RP11-554D14.2, GNAS, ADGRG1, ATP1A1, RASGRF1,
GOLGA7B, FOXO1, ARHGAP1, PLSCR4, BMI1, TEX261, IFNAR1, SNX1, NSF, AC073621.2, EPAS1, TSHZ3, ANKH, PAG1, DYNLL2, SGCB, SGPP2, SEL1L3, LHFPL2, TCF4, ABHD2, MTUS1, BDKRB2, MEGF9, RAP1GAP,
PAPSS2, GBA1, SIK2, ZBTB4, RTL5, PREPL, PPP2CB, CPNE3, OR3A2, LAMA4, FYCO1, TMEM273, KIF3B, G6PC2, GPR148, PLXNA2, STAT3, F2RL2, MAP6, WLS, HADH, GPNMB, GLP1R, PABPC1P4, LRIG1,
ADCY1, NRCAM, MAFB, SRPRA, XBP1, CREBL2, SCAMP5, SUPT20HL2, CXCR4, PITPNA, SLC7A8, KLHDC8A, ATRN, SEC31A, AF186192.5, VAT1L, SYBU, ATP6V0A1, GPR4, TMEM63C, SYT13, RGL1, TMEM119, SEC63, ZPLD1,
CAPN13, EFR3A, SCARB2, PCSK2, KCNK16, TXNDC11, BACE1, SORT1, TMEM168, PI15, SLC3A1, RAB5B, SNAP91, RRAGA, TRPA1, TBC1D2B, JAK1, TGFBR1, PGBD5, AC008268.2, CACNG5, DDI2, HSD3BP5, SHISA6, ENTPD3,
ATP2A3, SLC5A1, ENPEP, ARF3, RDH8, PLCXD3, PGRMC2, CYP7B1, ZMYND11, CRISPLD2, KLF13, MADD, CORO2B, KIDINS220, ADAMTSL2, ANGEL1, CD99L2, SH3GL2, NEO1, LAMC3, CTC-429P9.4, GATM, PRICKLE2, MGAT4A, SYT11,
SMOC1, LMBRD1, TNFAIP6, SYT7, ABCC8, IGIP, CCDC102B, PPIP5K1, OPCML, ARNT2, TP53INP2, AKR1C1, KCNK3, AQP1, NRP1, RNF185, ELAPOR1, ADAMTS2, ACLY, EDNRB, TSPYL5, TATDN2, CDH22, BACE2, SLC38A4,
PCDHGC3, DENND11, PAFAH2, PGCKA1, FBH1, SORBS2, GFPT2, ZBTB38, ELMO1, CHGB, UTP14C, AL022345.7, INA, BMPR2, NR3C2, WSCD2, REG1B, SNX9, RXFP3, IFNAR2, SETD7, TCTA, MAP1A, BMP5, LACC1,
CD81, RALGAPA2, NFIL3, CNNM3, ATP6V1B2, NFE2L2, MSC, INSR, PARM1, EPB41L4B, ACVR1B, ANGPTL2, SFRP2, TSPAN7, RAB14, LDLRAP1, RAI2, ANXA4, COPA, NR3C1, LDLRAD4, GPR27, BEND7, PTGFRN, GPR119,
AOX1, MFSD6, GOLPH3, PTPRB, RFPL1, IPO13, COL4A1, C1S, NOMO2, TMEM8B, ADAMTS1, C3orf80, UNC13A, PTGDR2, SMPD1, ARMCX2, ALAD, CYYR1, PTPRK, CFTR, CCDC47, OR5K2, VWA7, ADA2, TRIQK

Transcription factor: HEYL (hes related family bHLH transcription factor with YRPW motif like)
